regulation of hippo signaling
Canis lupus familiaris, Gene Ontology annotations

Any process that modulates the frequency, rate or extent of hippo signaling.

Identifier: GO:0035330
Synonyms: regulation of hippo signaling pathway
Parent terms: is a regulation of intracellular signal transduction
Regulates: regulates hippo signaling
Child terms with annotated genes: negative regulation of hippo signaling (17); positive regulation of hippo signaling (8)
Aspect: biological process
Evidence codes: IBA biological aspect of ancestor; IEA electronic annotation

Genes annotated directly (3):
- MOB3B (MOB kinase activator 3B): involved in, IEA
- NUAK2 (NUAK family kinase 2): involved in, IEA
- WWC2 (WW and C2 domain containing 2): involved in, IEA

Genes annotated directly: involved in, IBA; IEA (5):
- NEK8 (NIMA related kinase 8)
- WWC3 (WWC family member 3)
- NF2 (NF2, moesin-ezrin-radixin like (MERLIN) tumor suppressor)
- WWC1 (WW and C2 domain containing 1)
- LOC119868748 (protein WWC3-like)

Further genes annotated to more specific terms (24):
- LIMD1 (LIM domain containing 1)
- SLMAP (sarcolemma associated protein)
- YAP1 (Yes1 associated transcriptional regulator)
- FRMD6 (FERM domain containing 6)
- STRIP2 (striatin interacting protein 2)
- FRMD1 (FERM domain containing 1)
- CIT (citron rho-interacting serine/threonine kinase)
- PPP2CA (protein phosphatase 2 catalytic subunit alpha)
- HSPE1 (heat shock 10kDa protein 1 (chaperonin 10))
- STRN4 (striatin 4)
- PTPN14 (protein tyrosine phosphatase non-receptor type 14)
- LOC478678 (IQCJ-SCHIP1 readthrough transcript protein)
- SOX11 (SRY-box transcription factor 11)
- TIAL1 (TIA1 cytotoxic granule associated RNA binding protein like 1)
- WTIP (WT1 interacting protein)
- AJUBA (ajuba LIM protein)
- SHANK2 (SH3 and multiple ankyrin repeat domains 2)
- MARK3 (microtubule affinity regulating kinase 3)
- PTPN21 (protein tyrosine phosphatase non-receptor type 21)
- DLG5 (discs large MAGUK scaffold protein 5)
- ARRDC3 (arrestin domain containing 3)
- STRIP1 (striatin interacting protein 1)
- SIKE1 (suppressor of IKBKE 1)
- VCP (valosin containing protein)
